# General transcription by RNA polymerase I

Organism: Homo sapiens
Source: Harmonizome dataset PANTHER Pathways
Set type: pathway
Association: protein-pathway associations from curated pathways
Measurement: association by literature curation

Genes (15):
PSMC3IP, TBPL1, TAF8, TBPL2, TAF1B, TTF1, POLR1D, TBP, UBTF, POLR1B, CAVIN1, TAF1C, TAF1A, RRN3, POLR2K

Link: http://www.pantherdb.org/pathway/pathDetail.do?clsAccession=P00022
